tRNA demethylase activity (GO:1990984)
Mus musculus, miEAA, GO Annotations indirect mature

microRNAs (18):
mmu-miR-1942, mmu-miR-297a-5p, mmu-miR-297b-5p, mmu-miR-297c-5p, mmu-miR-329-3p, mmu-miR-343, mmu-miR-3473c, mmu-miR-362-3p, mmu-miR-466b-5p, mmu-miR-466c-5p, mmu-miR-466f-3p, mmu-miR-466i-3p, mmu-miR-466o-5p, mmu-miR-466q, mmu-miR-467f, mmu-miR-511-3p, mmu-miR-669c-3p, mmu-miR-6908-3p
